Organism: Escherichia coli K-12
Source: Gene Ontology annotations
Aspect: molecular function
Evidence codes: IEA electronic annotation

Genes annotated directly (1):
- nadE (NH3-dependent NAD(+) synthetase): enables, IEA

GO term: NAD+ synthase (glutamine-hydrolyzing) activity
Catalysis of the reaction: deamido-NAD+ + L-glutamine + ATP + H2O = L-glutamate + AMP + diphosphate + NAD+ + H+.
Identifier: GO:0003952
Synonyms: NAD synthase (glutamine-hydrolyzing) activity
Parent terms: is a carbon-nitrogen ligase activity, with glutamine as amido-N-donor
